Mouse 90 Sst
Mus musculus, Enrichr library Allen Brain Atlas 10x scRNA 2021

Set type: marker genes of a cell type
Resource: https://portal.brain-map.org/

Up-regulated or higher (61):
Acsl1, Adcyap1r1, Afap1, Akap5, Arl5a, Arrb1, Asphd2, Asxl3, B230217C12Rik, Bcl9, Cacng7, Ccdc138, Cd99l2, Cdh7, Cpne5, Daam1, Dbndd2, Dnajc27, Dock7, Eef1e1, Ell2, Fam3c, Fkbp3, Fmn1, Frmd4b,
Gan, Gm16083, Gm17276, Gmds, Gsdme, Hdac4, Ifit2, Ifitm10, Il34, Laptm4b, Lipa, Lrrfip2, Lurap1l, Fez1, Man2a2, Mcc, Pcdh11x, Phka2, Pou3f3, Prep, Ptpru, Retreg1, Rrbp1, Sfxn1, Siah3,
Slc25a5, Slc38a2, Slc9a6, Slitrk3, Socs5, Sptb, Tln1, Tunar, Ubxn2a, Ugdh, Vegfb

Down-regulated or lower (17):
Lrrtm4, Arpp21, Gabrb1, Marchf1, Gabrg3, Kcnh7, Atp8a1, Fry, Msra, Olfm1, Ntrk3, Lrrc4c, Edil3, Csmd3, Baiap2, Snca, Lrp1b
